Factor: CNOT3 (CCR4-NOT transcription complex subunit 3) (part 3 of 8)
Species: Homo sapiens
Database: GTRD 20.06
Method: at least one ChIP-seq meta-cluster of the factor in the promoter, -1000 to +100 bp from the transcription start site

Bound genes, continued:
ENSG00000213160, ENSG00000213177, ENSG00000213197, ENSG00000213201, ENSG00000213205, ENSG00000213209, ENSG00000213228, ENSG00000213232, ENSG00000213247, ENSG00000213279, ENSG00000213300, ENSG00000213331, ENSG00000213332, ENSG00000213362, ENSG00000213368, ENSG00000213376, ENSG00000213383, ENSG00000213386, ENSG00000213409, ENSG00000213434, ENSG00000213438, ENSG00000213453, ENSG00000213513, ENSG00000213522, ENSG00000213539,
ENSG00000213569, ENSG00000213590, ENSG00000213612, ENSG00000213630, ENSG00000213642, ENSG00000213644, ENSG00000213645, ENSG00000213683, ENSG00000213697, ENSG00000213724, ENSG00000213740, ENSG00000213770, ENSG00000213786, ENSG00000213790, ENSG00000213857, ENSG00000213866, ENSG00000213888, ENSG00000213904, ENSG00000213926, ENSG00000213946, ENSG00000213985, ENSG00000213999, ENSG00000214018, ENSG00000214045, ENSG00000214077,
ENSG00000214111, ENSG00000214132, ENSG00000214145, ENSG00000214189, ENSG00000214190, ENSG00000214210, ENSG00000214265, ENSG00000214301, ENSG00000214330, ENSG00000214347, ENSG00000214369, ENSG00000214455, ENSG00000214546, ENSG00000214559, ENSG00000214646, ENSG00000214743, ENSG00000214796, ENSG00000214812, ENSG00000214815, ENSG00000214820, ENSG00000214825, ENSG00000214826, ENSG00000214857, ENSG00000214867, ENSG00000214900,
ENSG00000214973, ENSG00000215006, ENSG00000215023, ENSG00000215067, ENSG00000215105, ENSG00000215117, ENSG00000215154, ENSG00000215158, ENSG00000215165, ENSG00000215199, ENSG00000215237, ENSG00000215270, ENSG00000215288, ENSG00000215296, ENSG00000215311, ENSG00000215317, ENSG00000215326, ENSG00000215349, ENSG00000215353, ENSG00000215367, ENSG00000215368, ENSG00000215398, ENSG00000215440, ENSG00000215447, ENSG00000215448,
ENSG00000215464, ENSG00000215477, ENSG00000215493, ENSG00000215512, ENSG00000215571, ENSG00000215572, ENSG00000215734, ENSG00000215802, ENSG00000215838, ENSG00000215840, ENSG00000215878, ENSG00000215909, ENSG00000216285, ENSG00000216307, ENSG00000216560, ENSG00000216676, ENSG00000216687, ENSG00000216723, ENSG00000216775, ENSG00000217178, ENSG00000217314, ENSG00000217416, ENSG00000217624, ENSG00000217643, ENSG00000217769,
ENSG00000217783, ENSG00000217801, ENSG00000217805, ENSG00000217950, ENSG00000218027, ENSG00000218073, ENSG00000218175, ENSG00000218226, ENSG00000218350, ENSG00000218363, ENSG00000218418, ENSG00000218586, ENSG00000218672, ENSG00000218676, ENSG00000218976, ENSG00000218980, ENSG00000219095, ENSG00000219186, ENSG00000219294, ENSG00000219391, ENSG00000219507, ENSG00000219565, ENSG00000219681, ENSG00000219682, ENSG00000219700,
ENSG00000219891, ENSG00000219926, ENSG00000220240, ENSG00000220267, ENSG00000220347, ENSG00000220370, ENSG00000220483, ENSG00000220583, ENSG00000220666, ENSG00000220734, ENSG00000220745, ENSG00000220804, ENSG00000220884, ENSG00000220908, ENSG00000221406, ENSG00000221857, ENSG00000221961, ENSG00000221990, ENSG00000222439, ENSG00000223349, ENSG00000223377, ENSG00000223419, ENSG00000223422, ENSG00000223429, ENSG00000223436,
ENSG00000223473, ENSG00000223475, ENSG00000223478, ENSG00000223495, ENSG00000223508, ENSG00000223559, ENSG00000223612, ENSG00000223635, ENSG00000223650, ENSG00000223653, ENSG00000223657, ENSG00000223669, ENSG00000223672, ENSG00000223723, ENSG00000223725, ENSG00000223734, ENSG00000223745, ENSG00000223749, ENSG00000223768, ENSG00000223791, ENSG00000223799, ENSG00000223813, ENSG00000223878, ENSG00000223896, ENSG00000223897,
ENSG00000223920, ENSG00000223935, ENSG00000223973, ENSG00000223986, ENSG00000224027, ENSG00000224032, ENSG00000224040, ENSG00000224043, ENSG00000224063, ENSG00000224078, ENSG00000224079, ENSG00000224086, ENSG00000224097, ENSG00000224110, ENSG00000224128, ENSG00000224167, ENSG00000224172, ENSG00000224277, ENSG00000224307, ENSG00000224309, ENSG00000224311, ENSG00000224318, ENSG00000224324, ENSG00000224334, ENSG00000224337,
ENSG00000224341, ENSG00000224418, ENSG00000224425, ENSG00000224441, ENSG00000224448, ENSG00000224458, ENSG00000224466, ENSG00000224467, ENSG00000224476, ENSG00000224497, ENSG00000224505, ENSG00000224540, ENSG00000224555, ENSG00000224603, ENSG00000224604, ENSG00000224616, ENSG00000224620, ENSG00000224629, ENSG00000224637, ENSG00000224647, ENSG00000224653, ENSG00000224669, ENSG00000224677, ENSG00000224680, ENSG00000224713,
ENSG00000224727, ENSG00000224728, ENSG00000224751, ENSG00000224786, ENSG00000224806, ENSG00000224807, ENSG00000224829, ENSG00000224861, ENSG00000224864, ENSG00000224886, ENSG00000224887, ENSG00000224897, ENSG00000224916, ENSG00000224963, ENSG00000224987, ENSG00000224988, ENSG00000225008, ENSG00000225027, ENSG00000225028, ENSG00000225039, ENSG00000225122, ENSG00000225126, ENSG00000225138, ENSG00000225169, ENSG00000225173,
ENSG00000225194, ENSG00000225216, ENSG00000225234, ENSG00000225238, ENSG00000225259, ENSG00000225264, ENSG00000225293, ENSG00000225302, ENSG00000225371, ENSG00000225386, ENSG00000225392, ENSG00000225398, ENSG00000225401, ENSG00000225407, ENSG00000225422, ENSG00000225446, ENSG00000225510, ENSG00000225511, ENSG00000225513, ENSG00000225521, ENSG00000225530, ENSG00000225531, ENSG00000225574, ENSG00000225585, ENSG00000225603,
ENSG00000225638, ENSG00000225675, ENSG00000225720, ENSG00000225727, ENSG00000225774, ENSG00000225806, ENSG00000225813, ENSG00000225850, ENSG00000225864, ENSG00000225870, ENSG00000225871, ENSG00000225880, ENSG00000225905, ENSG00000225914, ENSG00000225938, ENSG00000225975, ENSG00000225976, ENSG00000225978, ENSG00000225979, ENSG00000225981, ENSG00000225992, ENSG00000226028, ENSG00000226036, ENSG00000226040, ENSG00000226041,
ENSG00000226054, ENSG00000226074, ENSG00000226081, ENSG00000226085, ENSG00000226121, ENSG00000226200, ENSG00000226268, ENSG00000226273, ENSG00000226314, ENSG00000226330, ENSG00000226355, ENSG00000226356, ENSG00000226386, ENSG00000226419, ENSG00000226425, ENSG00000226427, ENSG00000226432, ENSG00000226435, ENSG00000226445, ENSG00000226465, ENSG00000226478, ENSG00000226507, ENSG00000226510, ENSG00000226537, ENSG00000226549,
ENSG00000226553, ENSG00000226557, ENSG00000226558, ENSG00000226564, ENSG00000226641, ENSG00000226644, ENSG00000226659, ENSG00000226666, ENSG00000226683, ENSG00000226745, ENSG00000226747, ENSG00000226756, ENSG00000226767, ENSG00000226781, ENSG00000226790, ENSG00000226803, ENSG00000226819, ENSG00000226838, ENSG00000226853, ENSG00000226856, ENSG00000226864, ENSG00000226886, ENSG00000226912, ENSG00000226933, ENSG00000226944,
ENSG00000226954, ENSG00000226964, ENSG00000226967, ENSG00000226976, ENSG00000226981, ENSG00000226986, ENSG00000226987, ENSG00000227001, ENSG00000227018, ENSG00000227036, ENSG00000227080, ENSG00000227110, ENSG00000227113, ENSG00000227141, ENSG00000227175, ENSG00000227195, ENSG00000227203, ENSG00000227205, ENSG00000227262, ENSG00000227288, ENSG00000227295, ENSG00000227376, ENSG00000227397, ENSG00000227398, ENSG00000227438,
ENSG00000227468, ENSG00000227491, ENSG00000227492, ENSG00000227497, ENSG00000227508, ENSG00000227540, ENSG00000227543, ENSG00000227589, ENSG00000227653, ENSG00000227671, ENSG00000227685, ENSG00000227709, ENSG00000227713, ENSG00000227725, ENSG00000227742, ENSG00000227747, ENSG00000227755, ENSG00000227766, ENSG00000227775, ENSG00000227790, ENSG00000227799, ENSG00000227817, ENSG00000227838, ENSG00000227910, ENSG00000227946,
ENSG00000227953, ENSG00000227959, ENSG00000228004, ENSG00000228015, ENSG00000228037, ENSG00000228043, ENSG00000228055, ENSG00000228076, ENSG00000228125, ENSG00000228132, ENSG00000228144, ENSG00000228146, ENSG00000228158, ENSG00000228175, ENSG00000228196, ENSG00000228201, ENSG00000228207, ENSG00000228238, ENSG00000228252, ENSG00000228259, ENSG00000228265, ENSG00000228274, ENSG00000228283, ENSG00000228288, ENSG00000228293,
ENSG00000228305, ENSG00000228322, ENSG00000228323, ENSG00000228327, ENSG00000228340, ENSG00000228350, ENSG00000228393, ENSG00000228398, ENSG00000228404, ENSG00000228430, ENSG00000228466, ENSG00000228477, ENSG00000228481, ENSG00000228485, ENSG00000228519, ENSG00000228525, ENSG00000228532, ENSG00000228572, ENSG00000228612, ENSG00000228616, ENSG00000228620, ENSG00000228624, ENSG00000228667, ENSG00000228703, ENSG00000228709,
ENSG00000228711, ENSG00000228782, ENSG00000228791, ENSG00000228801, ENSG00000228816, ENSG00000228835, ENSG00000228897, ENSG00000228917, ENSG00000228953, ENSG00000228956, ENSG00000228958, ENSG00000228966, ENSG00000228986, ENSG00000228998, ENSG00000229020, ENSG00000229060, ENSG00000229068, ENSG00000229106, ENSG00000229107, ENSG00000229161, ENSG00000229167, ENSG00000229204, ENSG00000229211, ENSG00000229237, ENSG00000229358,
ENSG00000229360, ENSG00000229367, ENSG00000229388, ENSG00000229407, ENSG00000229413, ENSG00000229435, ENSG00000229462, ENSG00000229485, ENSG00000229511, ENSG00000229539, ENSG00000229582, ENSG00000229590, ENSG00000229593, ENSG00000229658, ENSG00000229666, ENSG00000229694, ENSG00000229703, ENSG00000229715, ENSG00000229749, ENSG00000229754, ENSG00000229766, ENSG00000229782, ENSG00000229785, ENSG00000229836, ENSG00000229840,
ENSG00000229862, ENSG00000229921, ENSG00000229931, ENSG00000229946, ENSG00000229947, ENSG00000229970, ENSG00000230021, ENSG00000230022, ENSG00000230039, ENSG00000230061, ENSG00000230079, ENSG00000230080, ENSG00000230084, ENSG00000230091, ENSG00000230092, ENSG00000230097, ENSG00000230098, ENSG00000230104, ENSG00000230122, ENSG00000230124, ENSG00000230142, ENSG00000230146, ENSG00000230154, ENSG00000230157, ENSG00000230183,
ENSG00000230185, ENSG00000230204, ENSG00000230216, ENSG00000230227, ENSG00000230244, ENSG00000230294, ENSG00000230330, ENSG00000230337, ENSG00000230385, ENSG00000230409, ENSG00000230415, ENSG00000230428, ENSG00000230450, ENSG00000230477, ENSG00000230500, ENSG00000230530, ENSG00000230535, ENSG00000230555, ENSG00000230571, ENSG00000230626, ENSG00000230641, ENSG00000230658, ENSG00000230665, ENSG00000230690, ENSG00000230695,
ENSG00000230715, ENSG00000230729, ENSG00000230756, ENSG00000230769, ENSG00000230796, ENSG00000230832, ENSG00000230834, ENSG00000230865, ENSG00000230866, ENSG00000230899, ENSG00000230910, ENSG00000230914, ENSG00000230955, ENSG00000230992, ENSG00000230997, ENSG00000231069, ENSG00000231147, ENSG00000231160, ENSG00000231170, ENSG00000231184, ENSG00000231188, ENSG00000231208, ENSG00000231228, ENSG00000231243, ENSG00000231245,
ENSG00000231294, ENSG00000231304, ENSG00000231346, ENSG00000231381, ENSG00000231441, ENSG00000231466, ENSG00000231470, ENSG00000231513, ENSG00000231516, ENSG00000231525, ENSG00000231536, ENSG00000231550, ENSG00000231566, ENSG00000231569, ENSG00000231584, ENSG00000231585, ENSG00000231588, ENSG00000231643, ENSG00000231655, ENSG00000231668, ENSG00000231711, ENSG00000231726, ENSG00000231744, ENSG00000231770, ENSG00000231793,
ENSG00000231808, ENSG00000231827, ENSG00000231840, ENSG00000231856, ENSG00000231881, ENSG00000231909, ENSG00000231916, ENSG00000231920, ENSG00000231937, ENSG00000231991, ENSG00000232044, ENSG00000232057, ENSG00000232063, ENSG00000232065, ENSG00000232097, ENSG00000232098, ENSG00000232104, ENSG00000232121, ENSG00000232161, ENSG00000232185, ENSG00000232187, ENSG00000232202, ENSG00000232203, ENSG00000232230, ENSG00000232259,
ENSG00000232265, ENSG00000232273, ENSG00000232298, ENSG00000232332, ENSG00000232352, ENSG00000232369, ENSG00000232380, ENSG00000232389, ENSG00000232412, ENSG00000232454, ENSG00000232460, ENSG00000232480, ENSG00000232487, ENSG00000232504, ENSG00000232549, ENSG00000232553, ENSG00000232599, ENSG00000232600, ENSG00000232605, ENSG00000232668, ENSG00000232702, ENSG00000232722, ENSG00000232725, ENSG00000232727, ENSG00000232736,
ENSG00000232742, ENSG00000232771, ENSG00000232789, ENSG00000232793, ENSG00000232794, ENSG00000232799, ENSG00000232807, ENSG00000232815, ENSG00000232882, ENSG00000232909, ENSG00000232912, ENSG00000232943, ENSG00000233008, ENSG00000233018, ENSG00000233028, ENSG00000233038, ENSG00000233058, ENSG00000233073, ENSG00000233098, ENSG00000233108, ENSG00000233111, ENSG00000233155, ENSG00000233183, ENSG00000233203, ENSG00000233225,
ENSG00000233243, ENSG00000233246, ENSG00000233247, ENSG00000233255, ENSG00000233313, ENSG00000233328, ENSG00000233347, ENSG00000233381, ENSG00000233396, ENSG00000233435, ENSG00000233437, ENSG00000233457, ENSG00000233480, ENSG00000233483, ENSG00000233491, ENSG00000233509, ENSG00000233529, ENSG00000233543, ENSG00000233547, ENSG00000233588, ENSG00000233639, ENSG00000233644, ENSG00000233656, ENSG00000233673, ENSG00000233695,
ENSG00000233711, ENSG00000233723, ENSG00000233766, ENSG00000233792, ENSG00000233797, ENSG00000233806, ENSG00000233825, ENSG00000233827, ENSG00000233850, ENSG00000233871, ENSG00000233891, ENSG00000233902, ENSG00000233905, ENSG00000233915, ENSG00000233918, ENSG00000233928, ENSG00000233937, ENSG00000233951, ENSG00000233962, ENSG00000233966, ENSG00000234008, ENSG00000234025, ENSG00000234026, ENSG00000234043, ENSG00000234062,
ENSG00000234076, ENSG00000234108, ENSG00000234233, ENSG00000234259, ENSG00000234297, ENSG00000234336, ENSG00000234337, ENSG00000234350, ENSG00000234352, ENSG00000234353, ENSG00000234355, ENSG00000234383, ENSG00000234402, ENSG00000234476, ENSG00000234494, ENSG00000234509, ENSG00000234515, ENSG00000234518, ENSG00000234534, ENSG00000234535, ENSG00000234556, ENSG00000234568, ENSG00000234571, ENSG00000234607, ENSG00000234627,
ENSG00000234629, ENSG00000234636, ENSG00000234647, ENSG00000234664, ENSG00000234678, ENSG00000234688, ENSG00000234695, ENSG00000234699, ENSG00000234709, ENSG00000234713, ENSG00000234775, ENSG00000234927, ENSG00000234928, ENSG00000235009, ENSG00000235010, ENSG00000235013, ENSG00000235021, ENSG00000235042, ENSG00000235051, ENSG00000235058, ENSG00000235084, ENSG00000235095, ENSG00000235101, ENSG00000235105, ENSG00000235108,
ENSG00000235151, ENSG00000235159, ENSG00000235214, ENSG00000235240, ENSG00000235278, ENSG00000235280, ENSG00000235290, ENSG00000235297, ENSG00000235316, ENSG00000235338, ENSG00000235351, ENSG00000235361, ENSG00000235363, ENSG00000235415, ENSG00000235420, ENSG00000235438, ENSG00000235489, ENSG00000235500, ENSG00000235501, ENSG00000235510, ENSG00000235522, ENSG00000235546, ENSG00000235554, ENSG00000235563, ENSG00000235581,
ENSG00000235636, ENSG00000235663, ENSG00000235665, ENSG00000235672, ENSG00000235720, ENSG00000235734, ENSG00000235746, ENSG00000235748, ENSG00000235763, ENSG00000235790, ENSG00000235816, ENSG00000235876, ENSG00000235910, ENSG00000235924, ENSG00000235944, ENSG00000235955, ENSG00000235988, ENSG00000235991, ENSG00000235994, ENSG00000236008, ENSG00000236015, ENSG00000236017, ENSG00000236021, ENSG00000236044, ENSG00000236080,
ENSG00000236099, ENSG00000236107, ENSG00000236136, ENSG00000236153, ENSG00000236165, ENSG00000236200, ENSG00000236269, ENSG00000236278, ENSG00000236333, ENSG00000236355, ENSG00000236380, ENSG00000236437, ENSG00000236440, ENSG00000236493, ENSG00000236519, ENSG00000236567, ENSG00000236580, ENSG00000236583, ENSG00000236591, ENSG00000236617, ENSG00000236643, ENSG00000236658, ENSG00000236677, ENSG00000236692, ENSG00000236698,
ENSG00000236710, ENSG00000236773, ENSG00000236816, ENSG00000236834, ENSG00000236857, ENSG00000236869, ENSG00000236894, ENSG00000236957, ENSG00000237004, ENSG00000237008, ENSG00000237021, ENSG00000237057, ENSG00000237130, ENSG00000237194, ENSG00000237206, ENSG00000237236, ENSG00000237249, ENSG00000237263, ENSG00000237264, ENSG00000237265, ENSG00000237276, ENSG00000237301, ENSG00000237351, ENSG00000237426, ENSG00000237436,
ENSG00000237438, ENSG00000237451, ENSG00000237499, ENSG00000237517, ENSG00000237555, ENSG00000237557, ENSG00000237580, ENSG00000237584, ENSG00000237601, ENSG00000237612, ENSG00000237637, ENSG00000237653, ENSG00000237661, ENSG00000237682, ENSG00000237716, ENSG00000237753, ENSG00000237782, ENSG00000237810, ENSG00000237854, ENSG00000237861, ENSG00000237863, ENSG00000237879, ENSG00000237920, ENSG00000237931, ENSG00000237938,
ENSG00000237945, ENSG00000237980, ENSG00000238041, ENSG00000238045, ENSG00000238049, ENSG00000238058, ENSG00000238085, ENSG00000238123, ENSG00000238132, ENSG00000238150, ENSG00000238164, ENSG00000238165, ENSG00000238166, ENSG00000238188, ENSG00000238225, ENSG00000238249, ENSG00000238275, ENSG00000238279, ENSG00000238286, ENSG00000238287, ENSG00000238290, ENSG00000239392, ENSG00000239408, ENSG00000239443, ENSG00000239445,
ENSG00000239455, ENSG00000239500, ENSG00000239523, ENSG00000239539, ENSG00000239831, ENSG00000239881, ENSG00000239911, ENSG00000239941, ENSG00000239969, ENSG00000239985, ENSG00000240002, ENSG00000240006, ENSG00000240050, ENSG00000240063, ENSG00000240429, ENSG00000240477, ENSG00000240524, ENSG00000240652, ENSG00000240761, ENSG00000240790, ENSG00000240875, ENSG00000240995, ENSG00000241095, ENSG00000241318, ENSG00000241353,
ENSG00000241411, ENSG00000241439, ENSG00000241456, ENSG00000241464, ENSG00000241473, ENSG00000241493, ENSG00000241532, ENSG00000241622, ENSG00000241627, ENSG00000241661, ENSG00000241810, ENSG00000241889, ENSG00000241907, ENSG00000241946, ENSG00000241990, ENSG00000242001, ENSG00000242073, ENSG00000242147, ENSG00000242162, ENSG00000242242, ENSG00000242272, ENSG00000242337, ENSG00000242358, ENSG00000242387, ENSG00000242411,
ENSG00000242440, ENSG00000242507, ENSG00000242675, ENSG00000242686, ENSG00000242687, ENSG00000242759, ENSG00000242797, ENSG00000242908, ENSG00000242953, ENSG00000242960, ENSG00000242990, ENSG00000242992, ENSG00000243014, ENSG00000243024, ENSG00000243085, ENSG00000243225, ENSG00000243289, ENSG00000243304, ENSG00000243347, ENSG00000243479, ENSG00000243491, ENSG00000243501, ENSG00000243679, ENSG00000243766, ENSG00000243832,
ENSG00000243915, ENSG00000243974, ENSG00000243993, ENSG00000244009, ENSG00000244036, ENSG00000244086, ENSG00000244153, ENSG00000244171, ENSG00000244198, ENSG00000244239, ENSG00000244286, ENSG00000244300, ENSG00000244331, ENSG00000244490, ENSG00000244513, ENSG00000244560, ENSG00000244561, ENSG00000244573, ENSG00000244627, ENSG00000244649, ENSG00000244879, ENSG00000245059, ENSG00000245281, ENSG00000245322, ENSG00000245385,
ENSG00000245468, ENSG00000245526, ENSG00000245552, ENSG00000245662, ENSG00000245694, ENSG00000245750, ENSG00000245768, ENSG00000245904, ENSG00000245910, ENSG00000245958, ENSG00000246095, ENSG00000246100, ENSG00000246250, ENSG00000246263, ENSG00000246323, ENSG00000246448, ENSG00000246451, ENSG00000246560, ENSG00000246596, ENSG00000246627, ENSG00000246877, ENSG00000246889, ENSG00000247199, ENSG00000247317, ENSG00000247324,
ENSG00000247381, ENSG00000247570, ENSG00000247699, ENSG00000247735, ENSG00000247872, ENSG00000248015, ENSG00000248050, ENSG00000248092, ENSG00000248101, ENSG00000248118, ENSG00000248121, ENSG00000248127, ENSG00000248173, ENSG00000248208, ENSG00000248235, ENSG00000248275, ENSG00000248334, ENSG00000248337, ENSG00000248340, ENSG00000248394, ENSG00000248503, ENSG00000248511, ENSG00000248521, ENSG00000248532, ENSG00000248587,
ENSG00000248590, ENSG00000248668, ENSG00000248725, ENSG00000248727, ENSG00000248767, ENSG00000248780, ENSG00000248795, ENSG00000248903, ENSG00000248916, ENSG00000248925, ENSG00000248949, ENSG00000248955, ENSG00000248999, ENSG00000249013, ENSG00000249014, ENSG00000249085, ENSG00000249116, ENSG00000249129, ENSG00000249141, ENSG00000249149, ENSG00000249240, ENSG00000249249, ENSG00000249266, ENSG00000249311, ENSG00000249312,
ENSG00000249330, ENSG00000249345, ENSG00000249360, ENSG00000249410, ENSG00000249421, ENSG00000249485, ENSG00000249494, ENSG00000249565, ENSG00000249572, ENSG00000249599, ENSG00000249650, ENSG00000249673, ENSG00000249679, ENSG00000249738, ENSG00000249740, ENSG00000249741, ENSG00000249790, ENSG00000249819, ENSG00000249846, ENSG00000249852, ENSG00000249898, ENSG00000249936, ENSG00000249967, ENSG00000249973, ENSG00000249996,
ENSG00000250030, ENSG00000250031, ENSG00000250039, ENSG00000250061, ENSG00000250159, ENSG00000250195, ENSG00000250202, ENSG00000250222, ENSG00000250238, ENSG00000250243, ENSG00000250247, ENSG00000250256, ENSG00000250264, ENSG00000250282, ENSG00000250309, ENSG00000250316, ENSG00000250329, ENSG00000250339, ENSG00000250343, ENSG00000250347, ENSG00000250349, ENSG00000250359, ENSG00000250377, ENSG00000250385, ENSG00000250417,
ENSG00000250432, ENSG00000250448, ENSG00000250507, ENSG00000250517, ENSG00000250519, ENSG00000250536, ENSG00000250538, ENSG00000250600, ENSG00000250609, ENSG00000250613, ENSG00000250622, ENSG00000250634, ENSG00000250644, ENSG00000250654, ENSG00000250692, ENSG00000250705, ENSG00000250715, ENSG00000250727, ENSG00000250762, ENSG00000250770, ENSG00000250825, ENSG00000250848, ENSG00000250850, ENSG00000250853, ENSG00000250860,
ENSG00000250900, ENSG00000250923, ENSG00000250938, ENSG00000250979, ENSG00000251015, ENSG00000251032, ENSG00000251038, ENSG00000251101, ENSG00000251107, ENSG00000251108, ENSG00000251112, ENSG00000251123, ENSG00000251131, ENSG00000251151, ENSG00000251161, ENSG00000251203, ENSG00000251204, ENSG00000251209, ENSG00000251273, ENSG00000251298, ENSG00000251322, ENSG00000251333, ENSG00000251396, ENSG00000251405, ENSG00000251435,
ENSG00000251440, ENSG00000251445, ENSG00000251450, ENSG00000251461, ENSG00000251467, ENSG00000251483, ENSG00000251485, ENSG00000251508, ENSG00000251521, ENSG00000251535, ENSG00000251537, ENSG00000251583, ENSG00000251593, ENSG00000251604, ENSG00000251668, ENSG00000251670, ENSG00000252139, ENSG00000252211, ENSG00000252850, ENSG00000253013, ENSG00000253079, ENSG00000253100, ENSG00000253125, ENSG00000253133, ENSG00000253172,
ENSG00000253173, ENSG00000253213, ENSG00000253218, ENSG00000253224, ENSG00000253258, ENSG00000253288, ENSG00000253299, ENSG00000253320, ENSG00000253329, ENSG00000253379, ENSG00000253390, ENSG00000253395, ENSG00000253477, ENSG00000253483, ENSG00000253512, ENSG00000253535, ENSG00000253541, ENSG00000253549, ENSG00000253552, ENSG00000253553, ENSG00000253563, ENSG00000253569, ENSG00000253582, ENSG00000253603, ENSG00000253606,
ENSG00000253618, ENSG00000253633, ENSG00000253653, ENSG00000253669, ENSG00000253688, ENSG00000253695, ENSG00000253697, ENSG00000253720, ENSG00000253798, ENSG00000253799, ENSG00000253882, ENSG00000253884, ENSG00000253917, ENSG00000253919, ENSG00000253954, ENSG00000253981, ENSG00000254010, ENSG00000254013, ENSG00000254027, ENSG00000254064, ENSG00000254067, ENSG00000254105, ENSG00000254114, ENSG00000254124, ENSG00000254140,
ENSG00000254151, ENSG00000254190, ENSG00000254244, ENSG00000254265, ENSG00000254271, ENSG00000254286, ENSG00000254294, ENSG00000254332, ENSG00000254333, ENSG00000254348, ENSG00000254367, ENSG00000254388, ENSG00000254427, ENSG00000254454, ENSG00000254479, ENSG00000254481, ENSG00000254483, ENSG00000254487, ENSG00000254502, ENSG00000254518, ENSG00000254537, ENSG00000254547, ENSG00000254553, ENSG00000254554, ENSG00000254590,
ENSG00000254610, ENSG00000254635, ENSG00000254670, ENSG00000254678, ENSG00000254680, ENSG00000254692, ENSG00000254706, ENSG00000254719, ENSG00000254727, ENSG00000254728, ENSG00000254732, ENSG00000254733, ENSG00000254762, ENSG00000254779, ENSG00000254791, ENSG00000254854, ENSG00000254855, ENSG00000254860, ENSG00000254893, ENSG00000254929, ENSG00000254949, ENSG00000254966, ENSG00000255045, ENSG00000255050, ENSG00000255073,
ENSG00000255085, ENSG00000255091, ENSG00000255104, ENSG00000255105, ENSG00000255111, ENSG00000255121, ENSG00000255136, ENSG00000255138, ENSG00000255139, ENSG00000255145, ENSG00000255166, ENSG00000255182, ENSG00000255193, ENSG00000255198, ENSG00000255234, ENSG00000255236, ENSG00000255254, ENSG00000255292, ENSG00000255293, ENSG00000255318, ENSG00000255330, ENSG00000255339, ENSG00000255432, ENSG00000255439, ENSG00000255441,
ENSG00000255507, ENSG00000255513, ENSG00000255517, ENSG00000255533, ENSG00000255551, ENSG00000255575, ENSG00000255581, ENSG00000255585, ENSG00000255595, ENSG00000255606, ENSG00000255627, ENSG00000255642, ENSG00000255663, ENSG00000255669, ENSG00000255730, ENSG00000255734, ENSG00000255835, ENSG00000255838, ENSG00000255864, ENSG00000255872, ENSG00000255875, ENSG00000255883, ENSG00000255900, ENSG00000255909, ENSG00000255916,
ENSG00000255921, ENSG00000255947, ENSG00000255949, ENSG00000255967, ENSG00000255992, ENSG00000256028, ENSG00000256030, ENSG00000256073, ENSG00000256100, ENSG00000256108, ENSG00000256167, ENSG00000256176, ENSG00000256206, ENSG00000256248, ENSG00000256276, ENSG00000256377, ENSG00000256407, ENSG00000256450, ENSG00000256500, ENSG00000256514, ENSG00000256540, ENSG00000256557, ENSG00000256566, ENSG00000256591, ENSG00000256594,
ENSG00000256615, ENSG00000256632, ENSG00000256633, ENSG00000256646, ENSG00000256704, ENSG00000256717, ENSG00000256721, ENSG00000256742, ENSG00000256779, ENSG00000256790, ENSG00000256803, ENSG00000256825, ENSG00000256861, ENSG00000256902, ENSG00000256913, ENSG00000256917, ENSG00000256925, ENSG00000256943, ENSG00000256950, ENSG00000256951, ENSG00000256953, ENSG00000256966, ENSG00000256982, ENSG00000257048, ENSG00000257052,
ENSG00000257060, ENSG00000257126, ENSG00000257129, ENSG00000257135, ENSG00000257155, ENSG00000257179, ENSG00000257199, ENSG00000257252, ENSG00000257303, ENSG00000257319, ENSG00000257327, ENSG00000257341, ENSG00000257342, ENSG00000257359, ENSG00000257360, ENSG00000257364, ENSG00000257379, ENSG00000257390, ENSG00000257405, ENSG00000257433, ENSG00000257489, ENSG00000257512, ENSG00000257564, ENSG00000257576, ENSG00000257582
